Disease: hyperuricemia
Species: Xenopus laevis
Database: Alliance of Genome Resources disease annotations
Description: An acquired metabolic disease that has material basis in an abnormally high level of uric acid in the blood.
Identifier: DOID:1920
Synonyms: blood urate raized; uricacidemia
Parent terms: is a acquired metabolic disease; is a Pathologic Processes
Child terms with annotated genes: autosomal dominant tubulointerstitial kidney disease (8); HRPT-related hyperuricemia (2)
Evidence codes: IEA electronic annotation

Associated genes (7):
- apoe.L (apolipoprotein E L homeolog): implicated via orthology, IEA based on APOE (Hsa)
- apoe.S (apolipoprotein E S homeolog): implicated via orthology, IEA based on APOE (Hsa)
- havcr1.L (hepatitis A virus cellular receptor 1 L homeolog): marker via orthology, IEA based on HAVCR1 (Hsa)
- ins.L (insulin L homeolog): marker via orthology, IEA based on INS (Hsa)
- ins.S (insulin S homeolog): marker via orthology, IEA based on INS (Hsa)
- xdh.L (xanthine dehydrogenase L homeolog): implicated via orthology, IEA based on XDH (Hsa)
- xdh.S (xanthine dehydrogenase S homeolog): implicated via orthology, IEA based on XDH (Hsa)

Further genes annotated to more specific terms (10):
apoa4.L, apoa4.S, hnf1b.L, hnf1b.S, hprt1.L, hprt1.S, ren.S, sec61a1.L, sec61a1.S, umod.3.L
